microRNA: gga-miR-6655-5p
Species: Gallus gallus
Database: miRDB v6.0
Method: targets predicted by MirTarget, scored from 50 to 100; a score above 80 is most likely real

Predicted targets, score 80 to 90 (32):
- VEZF1 (vascular endothelial zinc finger 1)
- MIB1 (mindbomb E3 ubiquitin protein ligase 1)
- PARP11 (poly(ADP-ribose) polymerase family member 11)
- TMEM255A (transmembrane protein 255A)
- RSU1 (Ras suppressor protein 1)
- SHISA1 (shisa like 1)
- TMED7 (transmembrane p24 trafficking protein 7)
- BROX (BRO1 domain and CAAX motif containing)
- RABEP1 (rabaptin, RAB GTPase binding effector protein 1)
- NYX (nyctalopin)
- CEP128 (centrosomal protein 128)
- CCDC89 (coiled-coil domain containing 89)
- HHLA2 (HHLA2 member of B7 family)
- PPP2R2C (protein phosphatase 2 regulatory subunit Bgamma)
- PPP2R2D (protein phosphatase 2 regulatory subunit Bdelta)
- SMURF1 (SMAD specific E3 ubiquitin protein ligase 1)
- UPRT (uracil phosphoribosyltransferase homolog)
- ESM1 (endothelial cell specific molecule 1)
- SPAM1 (sperm adhesion molecule 1)
- ANKRD6 (ankyrin repeat domain 6)
- CANX (calnexin)
- VAV3 (vav 3 guanine nucleotide exchange factor)
- LMO3 (LIM domain only 3)
- USPL1 (ubiquitin specific peptidase like 1)
- PRPF4B (pre-mRNA processing factor 4B)
- CMTM7 (CKLF like MARVEL transmembrane domain containing 7)
- CTTNBP2NL (CTTNBP2 N-terminal like)
- RAB21 (RAB21, member RAS oncogene family)
- CYP2U1 (cytochrome P450 family 2 subfamily U member 1)
- NAAA (N-acylethanolamine acid amidase)
- C15orf62 (C15orf62 homolog)
- RAB30 (RAB30, member RAS oncogene family)

Predicted targets, score 90 to 100 (10):
ADGRA2, CHD1L, IFT70A, MARCHF3, PLPPR5, RAD23B, RTN4RL1, TBC1D22B, THAP8, TTC1

Transcript models since retired from RefSeq, score 80 or more (10):
XM_001233098, XM_004947583, XM_015277630, XM_015279090, XM_015284699, XM_015286799, XM_015290742, XM_015292751, XM_015297479, XM_015298713
